purine nucleoside transmembrane transporter activity
Arabidopsis thaliana, Gene Ontology annotations

Enables the transfer of a purine nucleoside, a purine base covalently bonded to a ribose or deoxyribose sugar, from one side of a membrane to the other.

Identifier: GO:0015211
Parent terms: is a nucleoside transmembrane transporter activity
Aspect: molecular function
Evidence codes: IDA direct assay; IEA electronic annotation; IMP mutant phenotype

Genes annotated directly (2):
- ENT1 (equilibrative nucleotide transporter 1): enables, IMP PMID:21642237
- PUP1 (purine permease 1): enables, IDA PMID:12662305; IEA

Genes annotated directly: enables, IEA (21):
ATPUP20 PUP2 PUP12 ATPUP13 PUP16 PUP19 PUP5 PUP8 PUP18 AT4G18205 PUP6 AT4G18220 PUP11 PUP15 PUP3 AT1G57980 PUP17 PUP7 PUP4 PUP14 PUP10
